# TG(20:1(11Z)/18:2(9Z,12Z)/24:1(15Z))

Organism: Homo sapiens
Source: Harmonizome dataset HMDB Metabolites of Enzymes
Set type: metabolite
Association: protein-metabolite associations by manual literature curation
Measurement: association by literature curation

Genes (34):
APOA1 APOA4 APOA5 APOB APOC3 APOE CD36 CEL CES1 CETP CPT1A CPT1B CPT2 DGAT1 DGAT2 LIPA LIPC LIPE LIPF LIPG LPL MGLL MOGAT1 MOGAT2 MOGAT3
MTTP P4HB PLB1 PNLIP PNLIPRP1 PNLIPRP2 PNPLA3 PNPLA4 SLC27A1

Link: http://www.hmdb.ca/metabolites/HMDB50588
